Set: endometrial cancer
Species: Homo sapiens
Database: Harmonizome dataset KEGG Pathways
Description: Tumors or cancer of ENDOMETRIUM, the mucous lining of the UTERUS. These neoplasms can be benign or malignant. Their classification and grading are based on the various cell types and the percent of undifferentiated cells. (Experimental Factor Ontology, EFO_0004230)
Link: http://www.genome.jp/kegg/pathway/hsa/hsa05213.html
Set type: pathway
Association: protein-pathway associations from curated pathways
Measurement: association by literature curation

Genes (52):
- AKT1 (AKT serine/threonine kinase 1)
- AKT2 (AKT serine/threonine kinase 2)
- AKT3 (AKT serine/threonine kinase 3)
- APC (APC regulator of Wnt signaling pathway)
- APC2 (APC regulator of Wnt signaling pathway 2)
- ARAF (A-Raf proto-oncogene, serine/threonine kinase)
- AXIN1 (axin 1)
- AXIN2 (axin 2)
- BAD (BCL2 associated agonist of cell death)
- BRAF (B-Raf proto-oncogene, serine/threonine kinase)
- CASP9 (caspase 9)
- CCND1 (cyclin D1)
- CDH1 (cadherin 1)
- CTNNA1 (catenin alpha 1)
- CTNNA2 (catenin alpha 2)
- CTNNA3 (catenin alpha 3)
- CTNNB1 (catenin beta 1)
- EGF (epidermal growth factor)
- EGFR (epidermal growth factor receptor)
- ELK1 (ETS transcription factor ELK1)
- ERBB2 (erb-b2 receptor tyrosine kinase 2)
- FOXO3 (forkhead box O3)
- GRB2 (growth factor receptor bound protein 2)
- GSK3B (glycogen synthase kinase 3 beta)
- HRAS (HRas proto-oncogene, GTPase)
- ILK (integrin linked kinase)
- KRAS (KRas proto-oncogene, GTPase)
- LEF1 (lymphoid enhancer binding factor 1)
- MAP2K1 (mitogen-activated protein kinase kinase 1)
- MAP2K2 (mitogen-activated protein kinase kinase 2)
- MAPK1 (mitogen-activated protein kinase 1)
- MAPK3 (mitogen-activated protein kinase 3)
- MLH1 (mutL homolog 1)
- MYC (MYC proto-oncogene, bHLH transcription factor)
- NRAS (NRAS proto-oncogene, GTPase)
- PDPK1 (3-phosphoinositide dependent protein kinase 1)
- PIK3CA (phosphatidylinositol-4,5-bisphosphate 3-kinase catalytic subunit alpha)
- PIK3CB (phosphatidylinositol-4,5-bisphosphate 3-kinase catalytic subunit beta)
- PIK3CD (phosphatidylinositol-4,5-bisphosphate 3-kinase catalytic subunit delta)
- PIK3CG (phosphatidylinositol-4,5-bisphosphate 3-kinase catalytic subunit gamma)
- PIK3R1 (phosphoinositide-3-kinase regulatory subunit 1)
- PIK3R2 (phosphoinositide-3-kinase regulatory subunit 2)
- PIK3R3 (phosphoinositide-3-kinase regulatory subunit 3)
- PIK3R5 (phosphoinositide-3-kinase regulatory subunit 5)
- PTEN (phosphatase and tensin homolog)
- RAF1 (Raf-1 proto-oncogene, serine/threonine kinase)
- SOS1 (SOS Ras/Rac guanine nucleotide exchange factor 1)
- SOS2 (SOS Ras/Rho guanine nucleotide exchange factor 2)
- TCF7 (transcription factor 7)
- TCF7L1 (transcription factor 7 like 1)
- TCF7L2 (transcription factor 7 like 2)
- TP53 (tumor protein p53)
